autosomal recessive intellectual developmental disorder 54
Caenorhabditis elegans, Alliance of Genome Resources disease annotations

An autosomal recessive intellectual developmental disorder that has material basis in homozygous mutation in the TNIK gene on chromosome 3q26.

Identifier: DOID:0081216
Synonyms: intellectual developmental disorder 54; INTELLECTUAL DISABILITY, AUTOSOMAL RECESSIVE 54; Mental Retardation, Autosomal Recessive 54; MRT54; TNIK-RELATED CONDITION; TNK1-RELATED CONDITION
Parent terms: is a autosomal recessive intellectual developmental disorder
Evidence codes: IEA electronic annotation

Associated genes (1):
- mig-15 (Serine/threonine-protein kinase mig-15): implicated via orthology, IEA based on TNIK (Hsa)
